Organism: Rattus norvegicus
Source: miEAA, GO Annotations indirect mature

microRNAs (14):
rno-miR-203a-3p, rno-miR-138-5p, rno-miR-29c-3p, rno-miR-93-5p, rno-miR-652-3p, rno-miR-19b-3p, rno-miR-140-5p, rno-miR-9a-5p, rno-miR-34a-5p, rno-miR-200a-3p, rno-miR-145-5p, rno-miR-29b-3p, rno-miR-150-5p, rno-miR-29a-3p

microRNA set: negative regulation of fat cell differentiation (GO:0045599)
